Set: phosphorus metabolic process
Species: Homo sapiens
Database: Harmonizome dataset GO Biological Process Annotations 2015
Description: The chemical reactions and pathways involving the nonmetallic element phosphorus or compounds that contain phosphorus, usually in the form of a phosphate group (PO4). (Gene Ontology, GO_0006793)
Link: http://amigo.geneontology.org/amigo/term/GO:0006793
Set type: biological process

Genes (1725):
AADAT, AAK1, AASS, ABHD12, ABHD3, ABHD5, ABI1, ABI2, ABI3, ABL1, ABL2, ACACA, ACACB, ACHE, ACLY, ACOT1, ACOT12, ACOT2, ACOT4, ACOT7, ACOT8, ACOT9, ACP1, ACP2, ACP3,
ACP4, ACP5, ACP6, ACP7, ACSL1, ACSL4, ACSL5, ACSL6, ACSM2A, ACSM4, ACSS1, ACSS2, ACVR1, ACVR1B, ACVR1C, ACVR2A, ACVR2B, ACVRL1, ACYP1, ACYP2, ADA, ADAM10, ADCK1, ADCK2, ADCK5,
ADCY1, ADCY10, ADCY2, ADCY3, ADCY4, ADCY5, ADCY6, ADCY7, ADCY8, ADCY9, ADCYAP1, ADK, ADM, ADM2, ADORA2A, ADORA2B, ADPGK, ADRA2B, ADSL, ADSS1, ADSS2, AFMID, AGK, AGPAT1, AGPAT2,
AGPAT3, AGPAT4, AGPAT5, AGT, AJUBA, AK1, AK2, AK3, AK5, AK6, AK7, AK8, AK9, AKAP13, AKT1, AKT2, AKT3, ALDH18A1, ALDH5A1, ALDOA, ALDOB, ALDOC, ALK, ALOX15, ALPG,
ALPI, ALPK1, ALPK2, ALPK3, ALPL, ALPP, AMHR2, AMPD1, AMPD2, AMPD3, ANGPTL3, ANKK1, APOA1, APOA2, APOA5, APP, APRT, APTX, AQP1, ARAF, ARF1, ARF3, ARHGEF6, ASPDH, ASPG,
ATF1, ATF2, ATIC, ATM, ATP1A1, ATP23, ATP2B2, ATP5F1A, ATP5F1B, ATP5F1C, ATP5F1D, ATP5F1E, ATP5MC1, ATP5MC2, ATP5MC3, ATP5ME, ATP5MF, ATP5MG, ATP5MGL, ATP5PB, ATP5PD, ATP5PF, ATP5PO, ATP6V0A1, ATP6V0A2,
ATP6V0A4, ATP6V1A, ATP6V1B1, ATP6V1B2, ATP7A, ATR, AURKA, AURKB, AURKC, AVP, AXL, B4GALNT2, BAAT, BAD, BAZ1B, BCKDK, BCL2, BCR, BIRC5, BIRC6, BLK, BMP10, BMP2, BMP2K, BMP4,
BMPR1A, BMPR1B, BMPR2, BMX, BPGM, BPNT1, BPNT2, BRAF, BRAP, BRD4, BRSK1, BRSK2, BTK, BTRC, BUB1, BUB1B, CAB39, CACNB4, CAD, CALCRL, CAMK1, CAMK1D, CAMK1G, CAMK2A, CAMK2B,
CAMK2D, CAMK2G, CAMK4, CAMKK1, CAMKK2, CAMKV, CARD11, CASK, CASS4, CAT, CAV1, CCL11, CCL2, CCL3, CCL5, CCL8, CCM2, CCNB1, CCND1, CCNE1, CCNH, CCNK, CCNT1, CCR5, CD81,
CDC14A, CDC14B, CDC25A, CDC25B, CDC25C, CDC42BPA, CDC42BPB, CDC42BPG, CDC42EP5, CDC7, CDIPT, CDK1, CDK10, CDK11A, CDK11B, CDK12, CDK13, CDK14, CDK15, CDK16, CDK17, CDK18, CDK19, CDK2, CDK20,
CDK3, CDK4, CDK5, CDK5R1, CDK6, CDK7, CDK8, CDK9, CDKL1, CDKL2, CDKL3, CDKL4, CDKL5, CDKN1A, CDKN3, CDS1, CDS2, CEP43, CEPT1, CERK, CERKL, CERT1, CETP, CFL1, CGAS,
CHAT, CHCHD10, CHEK1, CHEK2, CHKA, CHKB, CHPT1, CHUK, CIITA, CILK1, CIT, CKB, CKM, CKMT2, CLK1, CLK2, CLK3, CLK4, CLN3, CLN8, CLP1, CLSPN, CMPK1, CMPK2, CNP,
CNTLN, COASY, COQ8A, COQ8B, CPNE3, CPPED1, CPS1, CREB1, CRIPTO, CRKL, CRLS1, CROT, CRY1, CRYAB, CSF1R, CSGALNACT1, CSK, CSNK1A1, CSNK1A1L, CSNK1D, CSNK1G1, CSNK1G2, CSNK1G3, CSNK2A1, CSNK2A2,
CSNK2A3, CSNK2B, CTBP1, CTDNEP1, CTDP1, CTDSP1, CTDSP2, CTDSPL, CTDSPL2, CTNS, CTPS1, CTPS2, CTSG, CTSH, CTTNBP2NL, CWH43, CYB5R4, CYCS, DAB2IP, DAPK1, DAPK2, DAPK3, DAPP1, DBI, DCAF1,
DCAKD, DCK, DCLK1, DCLK2, DCLK3, DCTD, DCTPP1, DCX, DCXR, DDR1, DDR2, DERA, DGAT1, DGAT2, DGKA, DGKB, DGKD, DGKE, DGKG, DGKH, DGKI, DGKK, DGKQ, DGKZ, DGUOK,
DHDDS, DHFR, DHFR2, DHODH, DLG1, DLG2, DLG3, DLG4, DLGAP5, DLST, DMAC2L, DMPK, DNAJC6, DNPH1, DOK4, DOK5, DOLK, DOLPP1, DPAGT1, DPM1, DPM2, DPM3, DPYD, DRD2, DSTYK,
DTYMK, DUSP1, DUSP10, DUSP11, DUSP12, DUSP13B, DUSP14, DUSP15, DUSP16, DUSP18, DUSP19, DUSP2, DUSP21, DUSP22, DUSP23, DUSP26, DUSP28, DUSP29, DUSP3, DUSP4, DUSP5, DUSP6, DUSP7, DUSP8, DUSP9,
DUT, DYRK1A, DYRK1B, DYRK2, DYRK3, DYRK4, EFEMP1, EGF, EGFR, EIF2A, EIF2AK1, EIF2AK2, EIF2AK3, EIF2AK4, EIF2S1, ELK1, ELOVL1, ELOVL2, ELOVL3, ELOVL4, ELOVL5, ELOVL6, ELOVL7, ELP1, ENOPH1,
ENPP1, ENPP2, ENPP3, ENPP7, ENTPD1, ENTPD2, ENTPD3, ENTPD4, ENTPD5, ENTPD8, EPGN, EPHA1, EPHA10, EPHA2, EPHA3, EPHA4, EPHA5, EPHA6, EPHA7, EPHA8, EPHB1, EPHB2, EPHB3, EPHB4, EPHB6,
EPHX2, EPO, ERBB2, ERBB3, ERBB4, ERC1, ERCC2, ERCC3, ERG, ERN1, ERN2, ETNK1, ETNK2, EXTL2, EYA1, EYA2, EYA3, EYA4, F2R, FABP5, FADS1, FAM20B, FAM20C, FAR1, FAR2,
FASN, FASTK, FASTKD1, FASTKD2, FASTKD3, FASTKD4, FASTKD5, FBP1, FBP2, FBXW11, FCSK, FDFT1, FDPS, FER, FES, FGF10, FGF13, FGF2, FGF23, FGF8, FGFR1, FGFR2, FGFR3, FGFR4, FGGY,
FGR, FHIT, FIG4, FIGNL1, FITM1, FITM2, FLAD1, FLT1, FLT3, FLT4, FMO1, FMO2, FN3K, FN3KRP, FNIP2, FOS, FRK, FUT8, FXN, FYB1, FYN, G6PC1, G6PC2, G6PC3, G6PD,
GAK, GALK1, GALK2, GALT, GARS1, GART, GAS6, GATA6, GCDH, GCH1, GCK, GDA, GDF2, GDF6, GDF7, GFPT1, GFPT2, GFUS, GGPS1, GHR, GK, GK2, GK5, GLYAT, GLYCTK,
GLYR1, GMDS, GMFB, GMFG, GMPPA, GMPPB, GMPR, GMPR2, GMPS, GNE, GNPAT, GNPNAT1, GNPTAB, GNPTG, GPAM, GPAT2, GPAT3, GPAT4, GPCPD1, GPD1, GPD1L, GPD2, GPHN, GPI, GPLD1,
GPS1, GPS2, GPX1, GPX4, GRK1, GRK2, GRK3, GRK4, GRK5, GRK6, GRK7, GRM5, GSK3A, GSK3B, GTF2H1, GTF2H3, GTF2H4, GUCA2B, GUCY1A1, GUCY1A2, GUCY1B1, GUCY2C, GUCY2D, GUCY2F, GUK1,
H6PD, HAAO, HADHA, HADHB, HASPIN, HCK, HCST, HEXB, HIBADH, HINT1, HIPK1, HIPK2, HIPK3, HIPK4, HK1, HK2, HK3, HKDC1, HMGA2, HMGCL, HMGCR, HMGXB3, HPRT1, HRAS, HSD17B12,
HSD17B4, HSF1, HTR2B, HTR2C, HUNK, HUS1, HYKK, IDH1, IDH3B, IDI1, IDI2, IDNK, IFNL4, IGF1R, IGFBP3, IKBKB, IKBKE, IKBKG, IL12RB1, IL12RB2, IL15, IL18, IL1B, IL21, IL24,
IL31RA, ILF3, ILK, ILKAP, IMPA1, IMPA2, IMPDH1, IMPDH2, INPP1, INPP4A, INPP4B, INPP5A, INPP5B, INPP5D, INPP5E, INPP5F, INPP5J, INPP5K, INPPL1, INS, INSR, INSRR, IP6K1, IP6K2, IP6K3,
IPMK, IPPK, IQGAP3, IRAK1, IRAK2, IRAK3, IRAK4, ISYNA1, ITGAV, ITK, ITPA, ITPK1, ITPKA, ITPKB, ITPKC, JAK1, JAK2, JAK3, JUN, KALRN, KARS1, KCNAB2, KCNH1, KCNH2, KCNH3,
KCNH4, KCNH5, KCNH8, KDR, KHK, KIT, KMO, KRAS, KSR1, KSR2, KYNU, LATS1, LATS2, LCAT, LCK, LCLAT1, LDHB, LDHC, LEP, LGALS13, LHPP, LIF, LIMD1, LIMK1, LIMK2,
LIPC, LIPE, LIPG, LMTK1, LMTK2, LMTK3, LPCAT1, LPCAT2, LPCAT3, LPCAT4, LPGAT1, LPIN1, LPIN2, LPIN3, LPL, LRGUK, LRRK1, LRRK2, LTK, LYN, LYST, MAGI3, MAK, MAML1, MAP2K1,
MAP2K2, MAP2K3, MAP2K4, MAP2K5, MAP2K6, MAP2K7, MAP3K1, MAP3K10, MAP3K11, MAP3K12, MAP3K13, MAP3K14, MAP3K15, MAP3K19, MAP3K2, MAP3K20, MAP3K21, MAP3K3, MAP3K4, MAP3K5, MAP3K6, MAP3K7, MAP3K8, MAP3K9, MAP4K1,
MAP4K2, MAP4K3, MAP4K4, MAP4K5, MAPDA, MAPK1, MAPK10, MAPK11, MAPK12, MAPK13, MAPK14, MAPK15, MAPK3, MAPK4, MAPK6, MAPK7, MAPK8, MAPK8IP1, MAPK8IP2, MAPK9, MAPKAPK2, MAPKAPK3, MAPKAPK5, MARK1, MARK2,
MARK3, MARK4, MAST1, MAST2, MAST3, MAST4, MASTL, MATK, MBD4, MBOAT1, MBOAT2, MBOAT7, MCCC2, MCEE, MDH1, MDH2, MDP1, ME1, MECP2, MED1, MEF2A, MEF2C, MELK, MEN1, MERTK,
MET, MEX3B, MGAT1, MGLL, MINK1, MINPP1, MKNK1, MKNK2, MLKL, MLYCD, MMD, MMD2, MNAT1, MOB1B, MOCOS, MOCS1, MOCS2, MOCS3, MOK, MORC3, MOS, MPG, MPI, MPP1, MPP2,
MPP3, MPPE1, MSH2, MST1R, MT-ATP6, MT-ATP8, MT-CO1, MT3, MTHFD1, MTHFD2L, MTM1, MTMR1, MTMR10, MTMR11, MTMR12, MTMR14, MTMR2, MTMR3, MTMR4, MTMR6, MTMR7, MTMR8, MTMR9, MTOR, MUSK,
MUTYH, MVD, MVK, MYC, MYLK, MYLK2, MYLK3, MYLK4, MYO3A, MYO3B, MYOD1, N4BP2, NADK, NADK2, NADSYN1, NAGK, NAMPT, NANP, NAPEPLD, NAPRT, NAXD, NAXE, NCK1, NDST1, NDUFA10,
NDUFS1, NEK1, NEK10, NEK11, NEK2, NEK3, NEK4, NEK5, NEK6, NEK7, NEK8, NEK9, NEXN, NF1, NFS1, NIF3L1, NIM1K, NIPSNAP2, NKX2-1, NLK, NME1, NME3, NME4, NME5, NME6,
NME7, NME8, NME9, NMNAT1, NMNAT2, NMNAT3, NMRK1, NMRK2, NOD1, NOD2, NOL9, NOX1, NPHS1, NPPA, NPPB, NPPC, NPR1, NPR2, NPRL2, NPTN, NRAS, NRBP1, NRBP2, NRG1, NRK,
NRTN, NSF, NT5C, NT5C1A, NT5C2, NT5C3A, NT5C3B, NT5DC1, NT5DC2, NT5DC3, NT5DC4, NT5E, NT5M, NTHL1, NTPCR, NTRK1, NTRK2, NTRK3, NUAK1, NUAK2, NUDT1, NUDT10, NUDT11, NUDT12, NUDT15,
NUDT16, NUDT18, NUDT3, NUDT4, NUDT5, NUDT7, NUDT9, OBSCN, OC90, OCRL, OGA, OGDH, OGG1, OOEP, OSM, OXSM, OXSR1, OXTR, P2RX7, PAFAH1B1, PAICS, PAK1, PAK2, PAK3, PAK4,
PAK5, PAK6, PANK1, PANK2, PANK3, PANK4, PAPSS1, PAPSS2, PASK, PBK, PCK2, PCSK9, PCYT1A, PCYT1B, PCYT2, PDE10A, PDE11A, PDE1A, PDE1B, PDE2A, PDE3A, PDE3B, PDE4A, PDE4B, PDE4C,
PDE4D, PDE5A, PDE6A, PDE6B, PDE7A, PDE7B, PDE8A, PDE8B, PDGFB, PDGFRA, PDGFRB, PDHA1, PDHB, PDIK1L, PDK1, PDK2, PDK3, PDK4, PDP1, PDP2, PDPK1, PDXK, PDXP, PEAK1, PEMT,
PFAS, PFKFB1, PFKFB2, PFKFB3, PFKFB4, PFKL, PFKM, PFKP, PGAM1, PGAM2, PGAM4, PGAM5, PGAP2, PGAP3, PGD, PGK1, PGK2, PGLS, PGM2, PGM2L1, PGM3, PGP, PGS1, PHEX, PHKA1,
PHKA2, PHKB, PHKG1, PHKG2, PHLPP1, PHLPP2, PHOSPHO1, PHOSPHO2, PHPT1, PI4K2A, PI4K2B, PI4KA, PI4KB, PICK1, PIGA, PIGB, PIGC, PIGF, PIGG, PIGH, PIGL, PIGM, PIGN, PIGO, PIGP,
PIGQ, PIGU, PIGV, PIGW, PIGX, PIGY, PIGZ, PIK3C2A, PIK3C2B, PIK3C2G, PIK3C3, PIK3CA, PIK3CB, PIK3CD, PIK3CG, PIK3R1, PIK3R2, PIK3R3, PIK3R4, PIK3R5, PIK3R6, PIKFYVE, PIM1, PIM2, PIM3,
PINK1, PIP4K2A, PIP4K2B, PIP4K2C, PIP5K1A, PIP5K1B, PIP5K1C, PIP5KL1, PIPOX, PISD, PITPNB, PITPNM3, PKD1, PKDCC, PKLR, PKM, PKMYT1, PKN1, PKN2, PKN3, PLA1A, PLA2G10, PLA2G12A, PLA2G15, PLA2G1B,
PLA2G2A, PLA2G2D, PLA2G2E, PLA2G2F, PLA2G3, PLA2G4A, PLA2G4C, PLA2G4D, PLA2G4E, PLA2G4F, PLA2G5, PLA2G6, PLAA, PLAAT3, PLAAT4, PLB1, PLBD1, PLCB1, PLCB2, PLCB3, PLCB4, PLCD1, PLCD3, PLCD4, PLCE1,
PLCG1, PLCG2, PLCH1, PLCH2, PLCZ1, PLD1, PLD2, PLD3, PLD4, PLD6, PLEK, PLK1, PLK2, PLK3, PLK4, PLK5, PLPP1, PLPP2, PLPP3, PLPP4, PLPP5, PLPPR2, PLPPR3, PLPPR4, PLSCR1,
PLVAP, PML, PMM1, PMM2, PMVK, PNCK, PNKP, PNLIPRP2, PNP, PNPLA2, PNPLA3, PNPLA6, PNPLA8, PNPO, POMK, PON1, PON3, POU4F2, PPA1, PPA2, PPARD, PPAT, PPCDC, PPCS, PPEF1,
PPEF2, PPIP5K1, PPIP5K2, PPM1A, PPM1B, PPM1D, PPM1E, PPM1F, PPM1G, PPM1H, PPM1J, PPM1K, PPM1L, PPM1M, PPM1N, PPP1CA, PPP1CB, PPP1CC, PPP1R12A, PPP1R3B, PPP1R3C, PPP1R3D, PPP2CA, PPP2CB, PPP2R1A,
PPP2R2A, PPP2R3A, PPP2R5D, PPP3CA, PPP3CB, PPP3CC, PPP3R1, PPP4C, PPP4R1, PPP4R3A, PPP4R3B, PPP5C, PPP6C, PPTC7, PRAG1, PRDX4, PRDX6, PRKAA1, PRKAA2, PRKAB1, PRKAB2, PRKACA, PRKACB, PRKACG, PRKAG1,
PRKAG2, PRKAG3, PRKAR1B, PRKCA, PRKCB, PRKCD, PRKCE, PRKCG, PRKCH, PRKCI, PRKCQ, PRKCZ, PRKD1, PRKD2, PRKD3, PRKDC, PRKG1, PRKG2, PRKRA, PRKX, PRLR, PRP4K, PRPS1, PRPS1L1, PRPS2,
PRPSAP1, PRPSAP2, PRTFDC1, PSKH1, PSKH2, PSPH, PSTK, PTAFR, PTDSS1, PTDSS2, PTEN, PTGER4, PTGIS, PTGS2, PTH, PTHLH, PTK2, PTK2B, PTK6, PTK7, PTP4A1, PTP4A2, PTP4A3, PTPDC1, PTPMT1,
PTPN1, PTPN11, PTPN12, PTPN13, PTPN14, PTPN18, PTPN2, PTPN20, PTPN21, PTPN22, PTPN23, PTPN3, PTPN4, PTPN5, PTPN6, PTPN7, PTPN9, PTPRA, PTPRB, PTPRC, PTPRD, PTPRE, PTPRF, PTPRG, PTPRJ,
PTPRK, PTPRM, PTPRN, PTPRN2, PTPRO, PTPRR, PTPRS, PTPRT, PTPRU, PTPRZ1, PUDP, PXK, PXN, PXYLP1, PYGL, PYURF, QPRT, RAF1, RAMP2, RAPGEF2, RARA, RASGRP3, RB1CC1, RBKS, RBM4,
RELN, RET, REXO2, RFK, RHBDD3, RHO, RICTOR, RIOK1, RIOK2, RIOK3, RIPK1, RIPK2, RIPK3, RNASEH2B, RNASEL, RNGTT, ROCK1, ROCK2, ROR1, ROR2, RORA, RORC, ROS1, RP2, RPAP2,
RPE, RPEL1, RPIA, RPRD1A, RPRD1B, RPS27A, RPS6KA1, RPS6KA2, RPS6KA3, RPS6KA4, RPS6KA5, RPS6KA6, RPS6KB1, RPS6KB2, RPS6KC1, RPS6KL1, RRM1, RRM2, RRM2B, RSRC1, RUNX3, RYK, SACM1L, SAMD8, SAMHD1,
SBF1, SBF2, SBK1, SBK2, SBK3, SCG2, SCYL1, SCYL2, SCYL3, SDHAF2, SELENOI, SEPHS1, SEPHS2, SERAC1, SERINC1, SERINC2, SERINC3, SERINC4, SERINC5, SETX, SGK1, SGK2, SGMS1, SGMS2, SGPP1,
SGPP2, SH2D3A, SH2D3C, SH3YL1, SHANK3, SHC1, SHPK, SIK2, SIK3, SLC17A2, SLC17A4, SLC20A1, SLC25A1, SLC25A13, SLC25A25, SLC26A1, SLC26A2, SLC27A1, SLC35A3, SLC35B2, SLC35B3, SLC35D1, SLC44A1, SLC44A2, SLC44A3,
SLC44A4, SLC44A5, SLK, SMAD1, SMAD2, SMAD5, SMAD7, SMAD9, SMARCAD1, SMG1, SMPD1, SMPD2, SMPD3, SMPD4, SMPDL3A, SMPDL3B, SMUG1, SNCA, SNRK, SOX9, SPEG, SPHK1, SPHK2, SPTBN1, SPTLC1,
SPTLC2, SQSTM1, SRC, SRD5A3, SRMS, SRPK1, SRPK2, SRPK3, SSH1, SSH2, SSH3, SSU72, ST3GAL1, STAT3, STAT4, STAT5A, STK10, STK11, STK16, STK17A, STK17B, STK24, STK25, STK26, STK3,
STK31, STK32A, STK32B, STK32C, STK33, STK35, STK36, STK38, STK38L, STK39, STK4, STK40, STKLD1, STOML2, STRADA, STRADB, STYK1, STYX, STYXL1, STYXL2, SUCLA2, SUCLG1, SUCLG2, SULT1A1, SULT1A2,
SULT1B1, SULT1C2, SULT1C4, SULT1E1, SULT2A1, SULT2B1, SULT4A1, SURF1, SYK, SYNJ1, SYNJ2, TAAR1, TAB1, TAB2, TAB3, TAF1, TAF1L, TAFAZZIN, TALDO1, TAMM41, TAOK1, TAOK2, TAOK3, TBCK, TBK1,
TBPL1, TCIRG1, TDG, TDO2, TEC, TECR, TEFM, TEK, TESK1, TESK2, TEX14, TGDS, TGFB1, TGFB2, TGFBR1, TGFBR2, TGFBR3, THEM5, THNSL2, THTPA, TIE1, TIGAR, TIMM50, TJP2, TK1,
TK2, TKFC, TKT, TLK1, TLK2, TLR2, TLR3, TLR4, TLR7, TLR9, TNF, TNFRSF19, TNFSF11, TNIK, TNK1, TNK2, TNKS, TNS2, TOLLIP, TOP1, TP53I3, TP53RK, TPI1, TPK1, TPTE,
TPTE2, TRAF6, TRIB1, TRIB2, TRIB3, TRIM24, TRIM27, TRIM28, TRIO, TRPM6, TRPM7, TRRAP, TSSK1B, TSSK2, TSSK3, TSSK4, TSSK6, TTBK1, TTBK2, TTK, TTN, TXK, TYK2, TYMP, TYMS,
TYRO3, UAP1, UBA52, UBASH3B, UBB, UBC, UBLCP1, UCK1, UCK2, UCKL1, UCN2, UGDH, UGGT1, UGGT2, UGP2, UHMK1, ULK1, ULK2, ULK3, ULK4, UMPS, UNG, UPP1, UPP2, UPRT,
UQCRB, UQCRC1, UQCRC2, UQCRH, USP15, UXS1, VAC14, VPS9D1, VRK1, VRK2, VRK3, WEE1, WEE2, WHR1, WNK1, WNK2, WNK3, WNK4, WNT11, WNT5A, XDH, XYLB, YES1, YWHAB, ZAP70
